# JUN (Jun proto-oncogene, AP-1 transcription factor subunit)

Organism: Homo sapiens
Source: RegNetwork

Targets (2555):
BABAM2, ADH7, MSI2, KIF14, CLEC4M, BICDL1, CTSL, SLC25A45, MIR5702, RGS13, MTRNR2L4, ADGRL2, PATJ, DLGAP1-AS1, FGF16, PTPRU, UGT2B17, TNXB, TCF3, MIDN, TEAD1, FBXO4, TNFRSF1B, POLD2, FTL,
JRK, LOC643339, PORCN, AMPD2, SPTBN5, OSBPL10, SLC35E4, MIR423, PRPS1, SEC24C, CD247, CARD8, IL12A, THAP10, SFMBT2, ZNF718, UBC, RAD23B, PER2, ATF2, C11orf86, PAN2, SCARNA16, VEGFD, HGSNAT,
DGCR6L, C11orf87, LINC00235, CIRBP, IRF6, KRT79, PRG4, SLC25A10, SPI1, C6orf120, CCND2, KLHL21, PCDH10, HMGCS1, SEZ6L2, PLAU, SRSF2, TCEA2, REEP3, CSTF3, RTBDN, STT3A, ENO4, SLC4A8, KCNF1,
NAP1L2, SNORD83A, EAF2, PHF19, TBCC, SHISA4, DAAM2, FCGR2A, TMEM151A, DENND1A, KRAS, ASPSCR1, MYO16, MMP13, MIR29C, HPCA, PPP2R5A, KIF17, GADD45B, C6orf62, ITGA7, CYP19A1, PAWR, STAT3, NEDD1,
SMARCD3, MIR4434, DCUN1D2, ABR, E2F6, CAPN15, RPL36A-HNRNPH2, LINC00578, EN1, CLN5, PDE7A, CCNJL, LRRC74B, LYRM1, TRMT61A, TAF4, SEMG2, RB1CC1, SACK1H, PIANP, TAF1, ITGA3, CTSH, DUSP4, NEAT1,
TRPC1, ADH6, SAMD8, ANXA9, TWF2, DYRK1A, HKDC1, DRAP1, NBEAL2, SNORA28, RNF182, SPRR2A, LY6G6F, KCNMB2, SPRR1B, MTURN, PLEKHA2, H2BC6, GSTO1, NOXA1, NFKB2, CD109, ABCA1, CLDN15, SEC22B,
PXT1, SIT1, TFPI2, VIP, CXCL1, ROBO4, UBXN4, CD86, HNRNPM, NEUROD6, CD59, IRGQ, LPAR1, NEDD4L, PTH1R, TTC22, NIN, NR4A3, MYDGF, ING4, CGB5, GUSBP15, SP1, TMEM156, VCAM1,
ZNF595, CSDC2, PALS1, LSP1P5, EZR, TYSND1, NQO1, ZDHHC9, C1R, RUNX1, MIR4703, SFRP4, LMCD1-AS1, AGER, STMND1, MIR4458, UBTF, RANBP1, CBS, LBP, FGL1, ARL15, FOS, NTRK1, LAMA3,
MIR1250, ZNF512, MIR139, SLC6A8, DDAH2, ZFP36, RTN4, SCARF1, COPS6, TOX2, PHKA1, HEG1, AR, PEX5, SLC6A4, PLEC, P2RY6, ETFB, ZNF410, ABHD4, MYADM, SUMO1, PRR15L, PLCL2, CCDC47,
CHST8, LAPTM5, GCLC, AHSG, GNG5, SNAR-F, H4C4, CBX3P2, GPR108, DEGS1, ALDOA, GLTPD2, OR13J1, PLEKHF1, TSPOAP1, MIR30A, RIMBP3C, NUSAP1, INTS7, DLG3, SIRT7, BAGE, PRMT2IP, PCDHB11, TCAF2,
TAF15, CA5A, MMP2, RELA, AIRE, GARIN5A, RPL13, TP53BP1, CELSR1, SNORD17, EP300, DEFB104A, BCAS2, RAP2A, CD4, GLO1, LOC392364, SNAPC5, PLK2, NMRAL1, PRNP, SNX5, MIR4657, SAAL1, MIR497HG,
SNRK, PKD1L1, ZNF468, LTBP1, MIR208B, KLHL41, MUC4, HMGA1, STAT6, BRD2, FASLG, TNXA, TBC1D8, KLHL3, MCM3AP-AS1, XYLT1, SVEP1, SLC9A5, NEK3, YAP1, SALL1, OR8G2P, IFRD1, GAN, ZNF219,
SH3KBP1, TMPRSS13, ELFN2, HRH1, HOXB9, GTPBP10, ZNF92, SFTPD, HDAC7, ANAPC15, BTK, HOXC4, TNFAIP3, NLK, YPEL5, DOCK7, PDGFRA, SMA4, ARHGAP30, RNPEPL1, TMEM59L, WASF2, CSAG1, MAFF, ABHD16A,
KRT3, MTFP1, NFX1, KRABD3, RFX5, ST6GALNAC4, VAMP3, TNRC6B, METTL17, TRIM48, RTN4RL1, CHST4, HCG27, NACA, PAQR3, POGK, INO80, WHR1, ARID5B, KCNN3, PGS1, LINC00944, PTX3, ICAM5, BFSP1,
AP4B1, ITPRIPL2, OBP2A, METTL4, EIF1AX, GIMAP4, GPR3, CXCR5, KMT2E, MIR5700, SOD2, CPA6, TPM2, UACA, CRABP2, LINC00460, WNT2B, TP73, RPL18A, NEK1, LIPC, C6orf47, PCMT1, TNFAIP1, SENP1,
DBH, ERCC1, INTU, ZNF280A, TTC31, CORO6, NBEAL1, APOC1, TRIM33, ACSS2, SNAI2, ZNF280B, TXNDC2, ARHGAP24, MIR4659B, SERPINA1, HMBS, RCC1, SLC19A1, H1-5, MRPL4, RANBP6, DNAJA2, DHX32, KDM3A,
SHTN1, OPTN, SLC39A13, AP1M1, H2BC7, CD44, PPARD, BSDC1, ALAS1, NEFL, H4C13, RAB30, SNORA18, BCAR1, BAG3, MIR3661, RGS1, CACNA2D3, HSD17B8, RNU6-71P, TFE3, MAPK13, SNORD37, ICAM4, POLA2,
GLI4, TRAP1, MIR639, MOAP1, LIMA1, LOC100287036, RIPOR3, SNX1, SUGT1P3, C2CD2, HS3ST3B1, NBPF1, NYX, ETV2, TGFB1, SEPTIN9, OSGEP, TRIM65, CELF6, ANKRD30BL, ZBTB32, SHC1, SLC25A12, HIRA, SLC2A1-DT,
LOC285762, PLEKHH3, KMT2E-AS1, PTGDS, LINC00842, HECTD2, CCNA2, LPP, CHURC1, LHX2, TIMP1, GBA1LP, H1-1, CXCL8, MIR4435-2HG, SEPTIN4, NAA25, H4C9, QSER1, CLU, ALDOC, CD69, ITPKC, MMP12, HSPA12A,
EFTUD2, IST1, SLC47A1, SFRP1, ZNF473, MIR181A1HG, TNFSF18, ACTBL2, NAT9, VEGFA, RNF216P1, MIR1304, ATF4, DDX47, CD22, ZNF184, SEC31A, SPRY3, PAPSS2, DNAJC5B, GAB2, MIR4640, SUMO3, H2BC11, MAGEA12,
EMC8, HEY1, DENND4A, MTRNR2L1, IL5, GUSBP3, P2RX6, ROCK1P1, MMP20, ABHD17B, NPR2, MRRF, RNMT, MELTF, RPL12, SPATC1L, C10orf90, MIR124-2HG, MON2, DMD, MIR4748, HLA-DPB2, SPAG5, GTSF1L, IRAK1,
GPR68, FUBP3, NECAB3, SGIP1, FUCA2, DOK2, ST7L, TRIM63, UBB, MUC20, CIP2A, RNF44, H2BC15, RIN1, SUB1, BRCA1, STX16-NPEPL1, CXCL16, SELE, TGIF1, RTN4RL2, GGN, MIR5191, ZC3H10, CERK,
KCNH3, OR1E1, LOC100132078, RIPK4, FOSB, MADD, STX16, SOS2, MUCL3, KIAA1217, RIMS3, KYNU, TEX19, CLDN7, SH3BP5L, DUS4L, CCND1, MRPS11, ABCG2, ADAM9, SYNGR1, RPL23AP32, RNF217-AS1, MIR3194, CDC14B,
PPP2CA, HEXB, SPRR3, MYL6, SLC26A4, H2AC14, RSKR, NUBPL, SLC67A1, PROCR, TP53, TFPI, FAM225B, COP1, TOP1, NDFIP2-AS1, IL12B, ZMYND8, ESM1, TRMT2A, MIR632, CARD16, MIR3193, RAET1L, ZBTB20,
CPA4, MTF2, MIR4665, STMP1, KCNE4, BCOR, PCDHGA4, GBE1, SDF2L1, MPG, TNF, TXLNB, RPRD1A, PUM3, ANXA3, MIR3175, SIX4, SLC13A4, SPRED1, TDG, ENTPD8, MFSD11, MDC1, EBI3, BEX2,
C10orf67, GPC1, TSPAN8, SDCBP2, TBX2, ZEB2-AS1, RBP4, STK40, FASN, CCR7, UBE2L3, CCNY, H1-3, SPTBN4, SYTL2, DGKG, C6orf15, IL7, GNAT2, NDUFA10, FAM180A, OR52B2, ZNF335, NEK7, CDRT15P3,
MIR4479, CPEB4, VTRNA1-1, GPR162, AQP3, ACCS, BDKRB1, HCFC1, DPCD, RUNX2, SMARCA5, LINC00887, BACH1, LATS1, NRAP, ISCA2, C1orf35, FAM138E, FAXDC2, PLEKHM2, BCL9, PENK, BAZ2B, IKZF3, VAPA,
ACOT8, SNORD12C, NHERF2, EXOSC5, DUSP2, UPRT, TRPV3, PRSS42P, MGC12916, FADS3, DDX10, MIR802, MIR320B2, RRM2, RBM24, EMILIN1, SGK2, SDCBP, DNASE1L1, RPL13AP20, CXCL14, GNLY, ZNF701, MAPK11, SERTAD1,
CSNK1E, MAP3K14, NUP188, REN, INKA1, LDLR, ADRA1A, PRSS53, WRAP53, SCRT1, SYK, MAPK1, SPEN-AS1, SMAD7, UBQLNL, IQCN, MYH9, ATP2B1-AS1, FUT6, DELE1, SLC39A5, CCK, GYG1, OSBPL7, ARHGDIG,
IL17F, PLEKHG4, AIMP2, MDM2, H2BC10, PTRH1, ZMIZ1-AS1, MIR5008, ANO1, SLC24A2, HLA-DPA1, MIR4710, GOLPH3, GADD45A, PRX, PCGF5, SNORA40, PEG3, UBR4, NOCT, DKK1, CSRNP1, TUBA4A, NOL3, IER3,
TSPOAP1-AS1, HSP90AB1, MILIP, SLC25A26, USP53, ITGAX, OVOL1, LINC01010, PPP1R9A, BCL2L11, TM4SF18, OR1Q1, RBPJL, SLC4A1, GMDS-DT, TENT5B, TFAP2E, MMP7, FKBP9, ADRM1, SRPK2, FLJ37201, DMRTA2, ANKS1A, SLC25A21-AS1,
VAT1L, ADORA1, TOR4A, LMO7, RAB5A, WNT10A, AHCYL2, OSGIN1, PIK3R5, SNORD12, RIN3, CTPS2, GRPR, STC2, ADRA1B, ANKRD1, HNMT, SPAAR, CAVIN2, MIR154, ARIH1, FAM131C, PWP1, MIR153-2, RAB5IF,
ZNF532, DGCR8, AQP4-AS1, IGFBP2, TCEAL7, MAPK8, PROK2, HELZ, MIR200C, SPATA7, SPRED3, SOAT2, CCDC9B, WDR74, IL2RB, CSF2, DGKD, ELF3, H2AC16, LRRC27, NRSN2, CHMP3, MIR4284, MPZL3, DNAJA3,
MALT1, STX12, LINC00111, NCKAP1, RAP1B, GSTP1, NT5C2, TNFRSF8, EXOC8, PLCD1, SPRED2, SKIL, PAK1, PPM1D, MIR496, MBIP, FERMT3, FABP3, DUSP1, MTMR11, ZNF771, PRR21, MEF2D, GSDMB, TMEM255B,
TCF25, LINC01531, UNCX, NSA2, DDAH1, THOC1, HOXC8, MIR1266, ATF3, SLC16A8, MIR3926-2, TENM3, ABHD2, CALM3, ANXA2, GABBR1, TMEM221, WNT10B, ATPSCKMT, SEC22C, PDHA1, STAU2, GINM1, KIAA0319L, CLCA2,
MIR22, LRPPRC, SRXN1, GPX4, UBE2I, LINC00958, EIF4E, DDX51, SMG6, ZNF778, NOS3, HSD52, CALHM3, JAK3, HAUS5, LNX1, ADCY4, DHRS3, ZNF274, TCOF1, PPP1R12C, SNUPN, IL3, IL23A, CIITA,
ATP6V0C, TNNI3, IRX6, RAB37, DNAJB1, NFIL3, PRKDC, RBPJ, BEST2, ZFP91-CNTF, FKBP9P1, APOM, TMEM212, NT5DC3, SELENOO, MAP4K5, FLI1, RAB34, FAM50A, ABI3, FANK1, PJA2, SIDT1, PWWP2B, ZNF460,
GNRH1, CCL22, NSL1, BFSP2, PGF, MIR4743, SLC40A1, TM4SF19, SEL1L3, FOSL1, KLRC3, ZFAND2B, EYA1, IGF1, MALAT1, ELAVL1, NAXD, ELOF1, EPS8L2, SRRM2-AS1, VIM, PTGS1, MXI1, VTRNA1-3, SNRPG,
TNFSF10, ZFYVE9, HYAL1, PI16, CHI3L1, SLC4A4, BRIX1, NNMT, MIR4686, AMBRA1, PDIA2, CCL5, LINC00656, ISL2, RASSF1, NOL4L, RHBG, PSAT1, COLEC12, THAP4, LOX, CLIC2, NUP153, VGF, MSH5-SAPCD1,
ESR1, RRAGD, ADGRF4, TBXAS1, PDE8A, UNKL, NF1, MIR4435-1, AIFM3, H2AC11, PRCD, INO80B, GTF2B, GPRC5D-AS1, ANKRD33, FPGS, H4C1, C15orf62, POGZ, CD79A, TFF1, MIR330, TRPV4, ASXL1, OPRM1,
PITPNM2-AS1, VPS13D, TGFBR2, TMEM265, TXN, IL1RN, NMT1, LOC286059, PHAX, TMTC4, DNAJC6, EIF3J, NTRK3-AS1, VGLL3, EZH2, ABCF3, ARMC1, UBQLN1, PSORS1C2, RPS29, PAFAH1B2, GNRHR, LY9, NKX2-8, LAMB3,
SAMSN1, KATNB1, WFDC1, TCF4, CNTN1, TCEAL1, MBNL1-AS1, BAGE4, FAS, CSNK2A1, MTCH1, SNX29P2, MAP2K3, ITIH2, LUZP6, EXOC3, KLF9, PGAM1, SNHG20, HS3ST2, KRT4, RNF208, SULT4A1, MIR711, CCL2,
SNHG32, FOSL2, CHGA, PTGS2, HEPH, CAMKV, MTCH2, TTC9B, RARG, RANGAP1, ZDBF2, RING1, GEMIN6, EXOC3L1, RHOV, DCTN1, ZKSCAN2, RNF115, SULT2A1, SMCR5, GM2A, NEIL1, EBF1, TCIRG1, CC2D1B,
MIR4281, ROM1, TRNP1, ETS1, CYP7B1, CAPN12, CHL1, TM4SF1, LRFN1, LDB3, FAM86FP, CPS1, LDHA, KHDC4, RIT1, ZSCAN31, PHACTR3, CCDC50, TSEN34, STOML2, SNORD83B, SYNGR3, TSPAN1, DOK3, RUNDC3A,
LIN54, PTGER4, BRD8, SULT1A4, EFR3A, CMSS1, ZNF511, UCN2, MIR1247, GREM1, PEX3, CSNK1G2-AS1, LOC100507564, SCYL2, ASB9, PIM2, ITCH, PLOD3, C4orf46, AOC3, CD63, TUBB6, TRAF1, TSC22D3, AHCYL1,
RNF183, PRMT1, TFF3, LINC03033, PPP2R1B, LPP-AS2, ASAP2, GATA4, NATD1, C6orf132, PTPN4, SLC22A2, CCDC124, VDR, TM9SF4, OR1E2, TXNL1, RBCK1, COL7A1, CST4, YWHAZ, POMC, TCF12, BIRC7, TRAPPC3,
PINX1, ARL4A, PARD6B, RMI2, ATP6V0B, MUC17, COQ10B, HASPIN, TKFC, ZYX, TUBB3, TENT5A, ELF1, ESF1, RSPH3, ATP5MC1, PMS2P3, HM13-AS1, RECQL5, GSK3A, PLEK2, MSR1, LINC01270, PPP2R2A, BCL9L,
CD5, MGAT5B, MT1A, CYP2J2, WDR81, TERT, PLD1, GPBP1, MYC, TNFRSF1A, RHOB, EPCAM, STAT5B, IL11, STX10, TTLL2, AMPD3, GRAMD1C, IQANK1, TAGLN2, FOXF1, S100A2, ICAM1, SH3GL2, ALKBH8,
CGN, LRRC8C-DT, ANKRD13A, NR3C1, ZP3, PRSS41, MAPK12, TNFRSF10A, MAD2L1BP, DDX21, HPCAL4, DLG4, METRN, S1PR2, IL23R, PAK3, ACTA1, HCLS1, FGF7, ANLN, NR2F6, PRSS21, ZNF703, FAM43A, TSPAN15,
BCL10, MYOD1, FHL2, VWDE, EMP1, KRT19, MAPK6, ADH1B, DNMBP, ITGA6, ACSL3, UBN1, ZKSCAN1, PPIL2, RPS6KC1, LINC00641, HSCB, GRIN2D, HRAS, GCK, GTF2IRD1P1, IL1B, SAMD3, EHHADH, TH,
ST8SIA6, RELT, TMEM65, HAMP, SLEAR, ZNF669, ASB5, RCCD1, ATP1B1, LIMS1, PRKD1, TPM1, PFKFB2, ABCB4, KBTBD8, RAB27B, YWHAG, DDIT3, POLR1D, MIR4439, SPAG9, RFX1, HYCC1, AHI1, TNFAIP6,
GABARAPL2, LEPR, COL3A1, LINC02915, EGR1, MIR3675, SHC3, SLC3A2, PPP1R15A, CYP27B1, PRKRIP1, ICA1, XPOT, TMEM200A, RAB13, VAV1, PUSL1, SUMO4, CCND3, RSPH14, TMEM37, C12orf75, IL13RA1, ENC1, DDB1,
IL7R, LINC02908, TRAK1, AZGP1P1, ACOX1, ABCG5, GASK1B, AQP1, NISCH, ELOVL2, FGFBP1, CLASP2, ARID1A, RAB11FIP3, PLP2, ATN1, ADARB2, SST, ZBTB37, NCALD, LINC00895, SMN1, LINC02026, IFNB1, MINDY1,
MAFG, CACUL1, OR7G3, SPMIP5, ANXA10, FOXL1, ENPP2, ASPRV1, MYCBP2, ALOX12-AS1, PTPN7, NSRP1, TNFRSF12A, CD3G, OLMALINC, PDAP1, RIPOR1, GABARAPL1, SNORD12B, ACD, RAI14, DOCK1, EMP3, RAB3D, KIF18A,
CLCN6, MIB2, MIR592, BLMH, VRK2, ACBD4, PTPRR, BIN3-IT1, PRAME-AS, KCNK10, TM4SF5, CCL4, GP6, CREB5, ZPBP2, LMO1, SMARCD1, DCSTAMP, STX5, WNT11, RAET1E-AS1, MIR4435-2, FAM138B, MIR4646, KIF5C,
RND1, DDX28, SMARCA2, CCDC159, RBBP7, RPS6KA6, H3C11, THAP7, SPDEF, NACAD, PTGES3, MIR219A1, MED15, OR8B3, HSPA5, TNFRSF18, PRELID3A, MIR4322, FAM138F, H3C4, MIR661, TDH, FOXC1, LIPH, ORC2,
OLA1, LINC01011, HPD, EGFR-AS1, MLF1, HNRNPA3, CST1, SPRR1A, NPAS4, BCL6, SFTPC, UFD1, PNPLA8, ATOSA, MTVR2, KLC4, CD9, MMACHC, ACAP1, CPNE8, WDR59, POU4F3, NDUFAB1, TTR, MOK,
ALS2CL, PCK2, MAPKAPK5, BPIFB2, SNCG, ATP2A2, SPP1, MOGAT2, LINC01554, SLC50A1, VIT, MMP9, PPFIBP2, DHX9, MIR378D2, TRPC5, CXCR4, CSTB, LAMC1, SERPIND1, EEF2, ALOX12, MIR578, PPP1R13L, WDR13,
LENEP, MIR208A, ORMDL3, LOC284950, ACSM3, PDK1, H3C8, WEE1, AKT1S1, VAT1, UBXN10, GIGYF2, GSTM4, HOOK2, NFE2L2, PDCD1LG2, H2AC7, H3C10, SNORD62B, S100A4, GNB1L, CAPN2, IL6, PTPRS, KY,
NPY, DNAJC30, CD226, C8orf48, EIF4G2, MAF, MMP19, H2AC15, LY86, OR8G1, TRIP4, RASSF3, CDHR2, SMO, RB1, AJUBA, EFHC1, GPN1, TRIM66, ECSCR, ZNF706, CDK4, G0S2, H2AC4, TBCA,
PTPRB, CEP57, LINC01216, IVL, DOCK9, GSEC, EPS8L3, SNORD68, GAS6, NOX5, OLR1, ZNF526, CEP15, C19orf33, CCN2, PSMB8-AS1, PPP1R1C, MIR212, SPIB, SLC7A11, CA6, BCR, RAD1, SIDT2, SPRTN,
ZFP91, MCFD2, F8, AP2A2, RNF216, AVP, FAM225A, KCNMB1, STBD1, CAPG, CXADR, ECD, TFB2M, CYTOR, FCGR3B, NR0B1, GBP4, TEX14, OR51E2, LGR5, CHODL, KLF1, H1-6, HK1, JOSD2,
PEX11A, CCR10, TIPRL, MMP3, APOE, H3C2, PRSS54, SNORD48, PFDN1, CDIP1, MIR4420, LTBP2, SNORD89, GTPBP2, PICK1, RNF34, MSH5, LOC344967, MAP3K1, EIF2S2, MACC1, PPP2R5B, S100A8, ZBTB39, MBNL1,
TFRC, CD55, KRT80, UTS2, BCL2L1, OSBPL2, MIR9-3, TSC22D2, ARRDC4, MIR4738, CMIP, LOC440028, CYB5D2, PLA2G4A, NCOA1, ARGLU1-DT, ABL1, PSMC1, NAMPT, VPS35L, ARHGEF10L, LINC00331, TMEM147-AS1, CHURC1-FNTB, RPAP1,
ANKK1, H3C6, TCF20, NLE1, VEGFB, JMJD1C, GBA1, SP7, G6PC1, KRTAP4-1, CATSPERD, ANAPC10, ZFYVE26, LORICRIN, CLCF1, SLC34A1, THAP9-AS1, UBE2H, KLF6, KRT5, TLR4, NGRN, SERPINB2, MIR132, HPS5,
RBPMS-AS1, HLF, ELN, NOS1AP, DHX8, PASD1, ADAT1, ANKRD28, PLPBP, JUN, KLK9, RHBDF1, DQX1, GPRC5C, RAB36, DHRS9, RASAL3, KDM2A, PNN, ECPAS, POLR2H, SCARNA27, MSANTD3, ACTR1B, GDPD3,
MZF1-AS1, STRN3, COL6A3, KMT2B, KCNN2, PRR3, H2BC14, HHIP-AS1, SEC62, TYW3, MIR125B2, POU1F1, TUBGCP2, ZCCHC17, NR5A1, PFAS, ATP8B3, ENSA, MRPS30, RXRB, PTPRN, SOX7, MIR29B2, HABP4, EML4,
SGSM2, CLTB, YPEL4, AMD1, CCP110, HOMER1, MICALL2, AFAP1L2, SNAP29, TRIM55, NAP1L3, GJA1, ESR2, HOXD10, NVL, USP2, FOLH1B, BTBD19, MCM10, DOCK8, ATG16L2, ZNF217, TP63, NFE2L1, ITGA5,
LGALS3, MAPK14, NAPA, MRPS22, WDR36, ANKFN1, ACAP2, PARP15, CEMIP, AMOTL2, RARA, NUAK1, EPSTI1, RO60, GPCPD1, IMP4, TAF10, NEU1, PLAA, P2RY8, TM2D2, KRT16, AP2B1, BATF, SLC6A2,
SCN1B, CYMP, INO80B-WBP1, IFNAR1, BMERB1, IL31RA, LOC100289511, BUD31, DNAH14, THAP7-AS1, RPP40, LYPD1, NDRG4, KCTD8, QTMAN, LONRF1, MAPK10, MIR4276, NPPC, BHLHE40, IL24, TPTE2P5, DYNLT4, ANXA1, PLA2G2E,
ADAMTS14, PACS1, GDNF, NDUFB2-AS1, LIFR, LMNA, NPB, CLDN6, RELB, AKIP1, FAM138C, NCOA2, FGF22, EPC2, RYBP, KLF10, ROCK2, SHOC2, NOS2, MARK1, SASH1, NDUFS8, SPINK5, ARID1B, SNPH,
ETS2, NRIP1, PGR, PDGFRB, UBAP2L, TBX4, PPP1R15B, GJB2, CAPZA2, MARCHF4, KRT8, TUBA4B, MIR548Z, SART3, NPPA, SLAMF9, IFT20, KDM5B, TECR, ANKRD13C, FRMD8, PPP1R3G, ALKBH3-AS1, MIR3614, ABCG1,
ANAPC5, PLAUR, KDM3B, VWA7, TMEM40, CDC42, PITX3, MFSD12, ME1, NUMB, TBC1D17, SNORD139, ANO3, SDR16C5, PTN, OXT, ANKRD22, MAFK, AADACP1, FAF1, BAGE2, MIR942, IL2, APP, TRPV1,
ME2, SLC26A9, SPATA46, MAN1C1, NDE1, PCDHGB1, KLF12, USO1, TNFRSF13B, GSG1, KIF5A, EXOC3-AS1, MIR636, LITATS1, AGTR2, PHLDA2, SEMA3F, QKI, SCN8A, KLF5, BTBD18, GARIN2, AHCY, DGCR6, MYB,
CDC42EP3, FNBP1, GGTLC2, SELL, ID1, CYP11B2, COL4A2, SKI, BEST3, FBXW7, MND1, CDK5R1, PRKCB, FIBIN, PTPN1, ERRFI1, PECR, ADAP1, PCYT2, PI4KA, GABPB2, LINC02874, MIR5188, OR6B3, STAT4,
DUSP3, MAPRE2, HCST, KATNIP, PDYN, GCNA, DVL2, PKP3, ITGB1BP1, EFHB, PPP1R2, PDIA3, SORD, TUBB4B, POLD4, APOH, GRHL3, LDLRAP1, UBALD1, NSUN5, CMAS, TMEM223, CARS1, HPDL, UVRAG,
TRAF3, DENR, CAST, RTL10, SELENOH, DPYSL3, EFCAB5, ERG, ZGRF1, LINC00880, GUSBP2, LBX2, ZBTB21, SCGB1A1, SLC34A2, POSTN, LMO2, MIR4260, RAPGEF2, MRPL40, YOD1, PLAT, GNL1, HIF1A, SCOC,
PI4K2B, EXD1, HSPA13, KLF15, SMAD3, NCOA3, HLA-DPB1, MYO1E, PICART1, MICAL2, EVI2B, SLC5A11, ZNF554, STAT1, LINC00910, MAOA, USP33, RHOBTB2, PIAS1, KRT18, HROB, SSH1, PRECSIT, LRRN4CL, BCL2L13,
PLPPR4, TIMP2, PDE4DIP, UNK, FAM124B, DNAJC27, WNT1, KRT72, HBP1, CD82, H4C8, CREB3L4, CA2, VASP, NAT1, TNNC1, PLTP, MIR203B, ZSCAN26, OBSL1, BECN1, PPARA, TIFAB, APOC3, CYCS,
DDI2, MIR141, ANK1, BPIFB4, BTG2, GPR132, BCHE, LRRC74BNL, MGC15885, SNX16, UCA1, ZBTB35, FAM86C1P, SLC38A3, CIC, C1orf74, PRAME, IBSP, CCNB1IP1, PABPC1L2A, TMEM154, RNF217, CD163, CSTA, CAMTA1,
H2BC5, NDUFAF5, RNF10, BCAT1, ETV5, NGF, NELFB, NSUN5P1, GLIPR1L2, CLEC14A, NR1D1, FAM53C, ONECUT3, ELL2, TRIB1, SPATC1, BAGE5, NAXE, CTNNA1, TMEM39A, EEF1A1, TLL1, OR4C45, PAX6, CLOCK,
PI4KAP2, LRRTM2, SYNPO, ZC3H12A, DDR1, ZBTB43, THAP9, LIMK1, KDF1, MAP7D1, RHOJ, NUCB2, DIPK1B, HOXA5, CCL20, SOD1, CARD6, MET, STX17, COPS5, H3C1, SOX9, PICALM, CCL3, CAMK2D,
ZBTB11, GTF2F2, NPTX2, MAP1LC3A, SLC7A3, RDUR, STMN1, COL1A2, ZHX2, HDAC3, PSMC2, AFMID, TUBB, LINC02902, FLRT2, OIT3, ARNT, DIP2A, DNASE1L3, NAA16, MARCHF9, H2AC1, PABPC1L2B, FAM86B1, TNPO1,
GALNT5, C3AR1, ZNF280D, NAV2-AS5, CRH, PKD2L1, SOD3, CCDC116, KSR1, SYNGAP1, TOPORS, SEMA5A, IDI1, CCDC148, TPPP2, RAB26, CHRNA9, NUP214, EPHA2, JUND, MIR557, NRAS, TRAF2, LOC644656, ANOS1,
PLEKHG6, NINJ2, MIR216A, MIR4757, H3C7, RCAN1, APBB2, TMEM121B, NUCLEOLIN, KLC1, LEKR1, PRKAR2A, SPATA2, LETM2, SLC2A9, SQSTM1, RALGAPA1, MAPK9, SH3BGRL3, SPATA12, OAS2, COQ8B, NEK6, SEC14L1, ASCC2,
TMEM114, ASL, TMCC1-DT, MIR3165, UBXN11, IL1A, DTNA, TRIM25, MIR4458HG, ACE, NFYA, NSUN5P2, BATF3, THOC6, FAM138D, SLC1A5, CTTNBP2NL, LOC286238, FYB1, FILIP1, TBX20, KLK8, NTRK3, KICS2, PRDM10-DT,
IRF4, VEGFC, MGMT, ZNF562, KCNK9, C1S, MAPK3, ALDH3A1, ST13, F3, CCNG1, CD209, MIDEAS, PIP5K1A, CCDC70, IL5RA, ASPH, SFTPA1, DMPK, CH25H, PMFBP1, ACADVL, GNPTAB, RAB38, RPL24,
DYNC1I2, MGME1, AMN1, HIC1, SULT2B1, PSMC6, PRAF2, SERPINE1, SNORA74B, CCR5, TMEM198, VTRNA1-2, MIR3646, ZDHHC2, BAGE3, OPN1SW, PNMT, ZNF207, DCAF11, SMARCB1, LOC91450, SLC49A4, KLHL40, KANK4, ZNF782,
POLR1H, ZFAS1, LMTK1, LRRC8A, WSB1, H4C5, MAT2A, RPL36A, PNPLA3, CLSTN1, ESYT1, SHISA5, BRAF, TMEM39B, MATN1, HSD17B2, RDH13, PDE2A, CAVIN3, RAB25, NUP98, IL33R, ST3GAL6, AIF1L, MT2A,
CGA, SLITRK2, RAPGEF3, PFN1, ETV4, PCDH17, ATP6V1C2, MXD1, XIRP1, MBLAC1, PDE5A, TNFRSF10B, BRICD5, PDE4A, RFFL, TEX15, SMAD4, SNHG3, MIR377, CYP1A2, PJA1, EGFR, ADGRF2P, TMEM94, SREBF1,
KLRC2, YME1L1, RAB5B, PAK6, SCAP, MAP2, RILP, B3GALT2, INSIG2, CASKIN2, ASB2, SLC13A3, ABCB1, RHEX, HIC2, S100A10, NAGPA-AS1, ITGB8, JDP2, FOXA2, PPP4C, PURB, HOXA9, GTSF1, BEND6,
AUP1, GUCA2B, ATXN7L1, MMP1, LHX6, ARSG, KCTD20, MIR1293, ZEB1, LAMA4, AP4S1, APTX, UNC45B, SFN, ZNF574, TBP, ITPRID2, STK3, TFCP2, OPN3, COL1A1, IFNG, PSMG3, CPED1, ITPR1,
PRR7, LINC00114, AIG1, SLC26A1, HSF2, STAU2-AS1, CCDC126, PLK3, GPR20, HILPDA, ANK3, TPD52L2, ABHD6, SOX8, HTR3A, MEP1B, WNT5A, MLLT11, APOBEC3B, KAT7, GAPDH, MIR3945, VMA22, GALC, DIO2-AS1,
LEPROT, SLC41A2, ITGBL1, MRTFA, STAB1, NEBL-AS1, TOP2A, FAM86B2, PIN1, PMF1, GLOD4, RABGAP1L, ZNF620, PCSK6, LRRC8E, G3BP2, LCE3A, FAM138A, MIR1179, NOP53, MPP4, LPAR5, SNORD62A, FLACC1, LRRC32,
SLPI, ZCWPW1, DHX34, KEL, TRPS1, H2BC13, NUP42, SUMO2, DHX36, KRTAP5-AS1, SF3A2, CSPG4, ADGRG1, SLC20A1, CDADC1, CYRIA, MEN1, DYNLT2B, LOC100506083, CHSY1, IBA57, H2BC8, NHLH2, DYNLT1, COL5A1,
GGT5, POLR1HASP, MGP, LMBRD1, SBK3, HFE, CDKN1A, LTN1, TMPRSS9, MIR203A, ITPRIP, ATP13A4, PGM5, ZSWIM7, KRTAP15-1, RBM39, HSPB6, PTPRA, CBX5, SEMA3A, REXO2, EWSR1, OPA3, KDM4C, MTPN,
EIF5, CMTR1, PRPF6, FBRS, CLIC1, RARB, OXTR, APOBR, TSHB, MAFB, ZNF593, ITIH4, FDXR, HHEX, MIR22HG, ADK, MYBBP1A, RUNX3, YDJC, SLC25A33, CLUH, NOTCH3, RGS2, NLRC5, EDN1,
LOC646999, ZIM2, FGL2, GCNT2, CYLD, MSC-AS1, DCN, NFE2, TMEM126B, HMGN1, H2AC6, HTATIP2, USP20, RAB3IL1, SSTR5-AS1, PPP2R5C, CCSER2, ZFX, ZNF438, CA4, ATP8B1, CD2AP, DAB2, GATA3, MTTP,
WFDC3, AGPAT4, LINC01013, ABL2, RAB31, FBXO7, ARTN, NTS, TMEM131L, MIR3117, TSPYL4, HSPA1B, ZC3H4, WBP1, AFG3L1P, CCDC88B, LCP1, MIR3190, MTHFR, LPAR6, NTF3, ZNFX1, CREM, ZNF837, SMAD2,
DTD2, FN1, ESYT2, ZNF860, BST2, TRIP6, SLC38A6, C10orf95, PPBPP2, MT1L, C5orf15, LOC399715, MIR4653, BCL3, TMEM175, IRF8, BAZ2A, VWA5A, GTF2F1, CYP11A1, AKR7A2, TPRG1, RAB11B, YWHAH, TRMO,
GKN1, S100A3, STAR, NR0B2, TM4SF19-DYNLT2B, RPP14, IRF2BPL, RALGPS1, SMAD6, LRP1, CLTC, NOP14-AS1, TBC1D15, GLRB, ZSCAN9, ECSIT, RETREG1, MIR1253, YTHDC2, ZNF138, DPYD, CREBBP, FAM86JP, STARD13, CCL7,
GAS2L3, LSP1, FAM131A, ALDH1A1, SLC25A37, MYO9B, CRKL, ATF1, EML2, TNC, MTG1, CD80, CSF1, ARL6IP5, ELOA-AS1, CA13, LCNL1, RPL32, LINC00941, IER5, CBARP, SOX10, LINC02900, LYPLA2, GATA2,
CIMIP5, H4C2, LINC00963, UGT2B15, ERBB3
